# regulation of P-type sodium:potassium-exchanging transporter activity

Organism: Canis lupus familiaris
Source: Gene Ontology annotations
Aspect: biological process
Evidence codes: IDA direct assay

Any process that modulates the frequency, rate or extent of sodium:potassium-exchanging ATPase activity.

Genes annotated directly (1):
- FXYD1 (FXYD domain containing ion transport regulator 1): involved in, IDA PMID:12169672

Identifier: GO:1903406
Synonyms: regulation of (Na+ + K+)-activated ATPase activity; regulation of (Na+ + K+)-ATPase activity; regulation of ATP phosphohydrolase (Na+/K+-exchanging); regulation of Na(+)/K(+)-ATPase activity; regulation of Na(+)/K(+)-exchanging ATPase activity; regulation of Na+,K+-ATPase activity
Parent terms: is a regulation of ATP-dependent activity; is a regulation of sodium ion transmembrane transporter activity
